Organism: Bos taurus
Source: Gene Ontology annotations
Aspect: biological process
Evidence codes: IEA electronic annotation

Genes annotated directly: involved in, IEA (6):
- APOE (apolipoprotein E)
- CAV2 (caveolin 2)
- CSF1R (colony stimulating factor 1 receptor)
- IGF2R (insulin like growth factor 2 receptor)
- PPIB (peptidylprolyl isomerase B)
- ZDHHC9 (zinc finger DHHC-type palmitoyltransferase 9)

Further genes annotated to more specific terms (13):
- CCNT1 (cyclin T1)
- CDK9 (cyclin dependent kinase 9)
- CTDP1 (CTD phosphatase subunit 1)
- EP300 (E1A binding protein p300)
- JUN (Jun proto-oncogene, AP-1 transcription factor subunit)
- LEF1 (lymphoid enhancer binding factor 1)
- RRP1B (ribosomal RNA processing 1B)
- SMARCA4 (SWI/SNF related, matrix associated, actin dependent regulator of chromatin, subfamily a, member 4)
- SMARCB1 (SWI/SNF related, matrix associated, actin dependent regulator of chromatin, subfamily b, member 1)
- SNW1 (SNW domain containing 1)
- SP1 (Sp1 transcription factor)
- TBC1D20 (TBC1 domain family member 20)
- ZNF639 (zinc finger protein 639)

GO term: host-mediated activation of viral process
A process in which a host organism initiates, promotes, or enhances the normal execution of a biological process being mediated by a virus with which it is infected.
Identifier: GO:0044794
Synonyms: positive regulation by host of viral process
Parent terms: is a host-mediated perturbation of viral process
Child terms with annotated genes: host-mediated activation of viral transcription (12); host-mediated activation of viral genome replication (2)
